# XTP diphosphatase activity

Organism: Macaca mulatta
Source: Gene Ontology annotations
Aspect: molecular function
Evidence codes: IBA biological aspect of ancestor; IEA electronic annotation

Catalysis of the reaction: XTP + H2O = XMP + H+ + diphosphate.

Genes annotated directly (1):
- ITPA (inosine triphosphatase): enables, IBA; IEA

Identifier: GO:0036222
Synonyms: XTP pyrophosphohydrolase activity; XTPase activity
Parent terms: is a nucleoside triphosphate diphosphatase activity
